Organism: Homo sapiens
Source: ChEA3 tissue library, brain
Content: genes co-expressed with the factor in samples of this tissue

Co-expressed genes (300):
NCOA2, GRIA2, NMNAT1P4, LRP1B, HERC1, RYR2, SYNE1, BLTP1, NRXN1, MYO5A, SPTBN1, ANK2, DST, MYCBP2, SCN2A, ADGRB3, DLG2, AKAP11, ZNF483, UNC80, TMOD2, CDKL5, MAP2, SLC4A10, NALCN,
STXBP5L, LRRC7, KCNMA1, VPS13C, FRMPD4, RIMS1, ARHGEF12, CACNB4, REPS2, NEGR1, ARHGAP20, SORL1, AKT3, GRM5, MRTFB, PCLO, PLCB1, LONRF2, PDE4DIP, UBR3, VPS13D, BRAF, HIVEP2, ARAP2, SMARCA2,
GRIN2B, NBEA, SORBS1, DGKI, SGIP1, ARHGAP21, MAP3K5, WDFY3, SLC7A14, PCDH9, ANK3, GABRA2, GABRA4, FUT9, SCN8A, KPNA5, CACNA1E, SLC8A1, FRRS1L, GUCY1A2, BTBD8, ATP8A1, PSD3, STXBP5, ARFGEF3,
SCN1A, PPFIA2, ERICH3, NTRK3, SAMD12, ATP2B1, PEX5L, CHL1, PTPRT, ST8SIA3, DOCK9, PEG3, GABRB2, MACF1, B3GALT2, UNC13C, AP000769.1, GRIA3, EPHA6, ATXN1, SYT16, ERC2, CSRNP3, CREG2, PRKCB,
GRIN2A, FMN1, CLASP2, RGS7BP, RAPGEF2, HOOK1, TTLL7, TNR, SHC3, LRRK2, ATRNL1, KCNQ5, NEDD4, KCNB1, FBXW7, KCNH1, RALGAPA1, GRIK2, KALRN, RP11-114M5.1, TNIK, SLC1A2, MCF2L2, ANKRD36BP2, CSMD3,
DOCK3, C4orf50, SECISBP2L, GXYLT1P3, SLC24A2, DOCK4, CNTN1, NRSN1, FRY, ITPR1, PIK3R1, KIF5C, PTGDR, CLIP4, KCNA2, MBNL2, DMXL2, NR3C2, FAM169A, PJA2, CADM2, GABRG1, SPARCL1, BLOC1S6, DMD,
NF1, ZBBX, PLPPR4, KCTD16, GDA, GPRASP1, ARHGAP26, CNKSR2, RABGAP1L, EPS15, TTN, RAPGEF5, RAPGEF4, MAGI2, DOK6, GPR179, DNAH7, ARHGEF9, MYO9A, HOMER1, HECW2, JAKMIP1, DNM3, HSPA9, ATP13A4,
KCNS2, KCNH5, EXOC6B, MEF2C, CSMD1, SULT1B1, MAN1A2, PREPL, NFAT5, LMBRD2, RPL39P29, LRFN5, ANKS1B, TACC1, TMEM132B, RGPD6, KIF1B, ADAM22, TRIM2, ZDHHC23, CALM1, HCN1, WDR17, LSAMP, LYST,
TBC1D8B, PTPN11, GLS, ZNF831, AK5, CPEB4, TAS1R2, DGKB, ARHGAP5, SV2B, ERBB4, AJAP1, CAMSAP2, GAD2, RP11-667F9.1, PTPN4, RB1CC1, ARHGAP32, APC, SPTAN1, TRHDE, PAK3, KIF3A, NAV3, OXR1,
TMEM45A, RYR3, ROCK2, DCLK1, SMG1, PURA, PDZD2, IPCEF1, KIAA1549L, SMG1P1, VPS13A, ATP9B, GABRB1, DPY19L2P1, FAT3, BMPR2, NECAB1, KCNN2, SYT1, HECTD1, EML2, RP11-556G22.1, KIAA1328, KRT222, BRAP,
MCTP1, TAOK1, PPP3CA, DLGAP1, MAPK10, NDUFS1, OTOGL, PRKACB, RIMS2, RORA, CCDC88A, ACSL6, KCNAB1, PURB, GCC2, PDP1, PPM1A, DOP1A, WI2-1896O14.1, RANBP3L, GABRA1, CTB-127M13.1, ZYG11B, DNAJB14, CYLD,
RGS7, HLF, ATP9A, LPGAT1, RORB, LRRTM2, KCNV1, LDLRAD4, KCNC2, TMSB4XP6, ABCA5, FTO, CACNA2D1, LMO3, GOLGB1, UNC13A, ADAMTSL3, DYNC1H1, KCNA4, RASGRF2, PPP1R9A, FAM135B, CPEB3, RAB3C, ZDBF2

Transcription factor: ASH1L (ASH1 like histone lysine methyltransferase)
